Organism: Homo sapiens
Source: Rat Genome Database Pathway Ontology annotations
Evidence codes: TAS traceable author statement

Genes annotated directly (2):
- ABCB7 (ATP binding cassette subfamily B member 7): TAS PMID:25245479
- GFER (growth factor, augmenter of liver regeneration): TAS PMID:25245479

Pathway: mitochondrial iron-sulfur cluster export pathway
The core mitochondrial iron-sulfur assembly and export pathways are crucial for the assembly of cytosolic and nuclear Fe-S proteins. Despite knowledge of the export system, the  species that is actually transported remains to be determined. The exported molecule is usually termed X-S.
Identifier: PW:0002637
Parent terms: part of iron-sulfur cluster protein biogenesis pathway
